GO term: regulation of bone resorption
Species: Mus musculus
Database: Gene Ontology annotations
Description: Any process that modulates the frequency, rate or extent of bone tissue loss (resorption).
Identifier: GO:0045124
Parent terms: is a regulation of bone remodeling
Regulates: regulates bone resorption
Child terms with annotated genes: negative regulation of bone resorption (22); positive regulation of bone resorption (26)
Aspect: biological process
Evidence codes: IMP mutant phenotype; ISO sequence orthology; ISS sequence or structural similarity; TAS traceable author statement

Genes annotated directly (9):
- Slc4a2 (solute carrier family 4 (anion exchanger), member 2): involved in, IMP PMID:23341620
- Il20ra (interleukin 20 receptor, alpha): acts upstream of or within, IMP PMID:21844205
- S1pr1 (sphingosine-1-phosphate receptor 1): involved in, IMP PMID:19204730
- Arap1 (ArfGAP with RhoGAP domain, ankyrin repeat and PH domain 1): involved in, IMP PMID:30240610
- Nf1 (neurofibromin 1): acts upstream of or within, IMP PMID:17053831
- Siglec15 (sialic acid binding Ig-like lectin 15): acts upstream of or within, IMP PMID:22451653
- Pdk4 (pyruvate dehydrogenase kinase, isoenzyme 4): involved in, IMP PMID:21803180
- Csf1r (colony stimulating factor 1 receptor): involved in, ISS; ISO
- Itgav (integrin alpha V): involved in, TAS PMID:16014375

Shown not to apply (1):
- Calcr (calcitonin receptor): acts upstream of or within, IMP PMID:14970190

Further genes annotated to more specific terms (48):
- Iapp (islet amyloid polypeptide)
- Ltbp3 (latent transforming growth factor beta binding protein 3)
- Dcstamp (dendrocyte expressed seven transmembrane protein)
- Oscar (osteoclast associated receptor)
- Def8 (differentially expressed in FDCP 8)
- Ca2 (carbonic anhydrase 2)
- Kiss1 (KiSS-1 metastasis-suppressor)
- Fshb (follicle stimulating hormone beta)
- Fshr (follicle stimulating hormone receptor)
- Tmem64 (transmembrane protein 64)
- Ptger4 (prostaglandin E receptor 4 (subtype EP4))
- Idua (iduronidase, alpha-L)
- Inpp5d (inositol polyphosphate-5-phosphatase D)
- P2rx7 (purinergic receptor P2X, ligand-gated ion channel, 7)
- Gpr137 (G protein-coupled receptor 137)
- Adam8 (a disintegrin and metallopeptidase domain 8)
- Cartpt (CART prepropeptide)
- Csk (c-src tyrosine kinase)
- Lrp6 (low density lipoprotein receptor-related protein 6)
- Spp1 (secreted phosphoprotein 1)
- Hamp (hepcidin antimicrobial peptide)
- Ubash3b (ubiquitin associated and SH3 domain containing, B)
- Calca (calcitonin/calcitonin-related polypeptide, alpha)
- Vegfa (vascular endothelial growth factor A)
- Src (src proto-oncogene, non-receptor tyrosine kinase)
- Egfr (epidermal growth factor receptor)
- Dlk1 (delta like non-canonical Notch ligand 1)
- Tnfrsf11a (tumor necrosis factor receptor superfamily, member 11a, NFKB activator)
- Syk (spleen tyrosine kinase)
- Ceacam1 (CEA cell adhesion molecule 1)
- Dusp18 (dual specificity phosphatase 18)
- Rufy4 (RUN and FYVE domain containing 4)
- Tmem119 (transmembrane protein 119)
- Cyp19a1 (cytochrome P450, family 19, subfamily a, polypeptide 1)
- Itgb1 (integrin beta 1 (fibronectin receptor beta))
- Il6 (interleukin 6)
- Kiss1r (KISS1 receptor)
- Itgb3 (integrin beta 3)
- Tnfsf11 (tumor necrosis factor (ligand) superfamily, member 11)
- Plekhm1 (pleckstrin homology and RUN domain containing M1)
- Mc4r (melanocortin 4 receptor)
- Tnfrsf11b (tumor necrosis factor receptor superfamily, member 11b (osteoprotegerin))
- Prkca (protein kinase C, alpha)
- Cldn18 (claudin 18)
- Ahsg (alpha-2-HS-glycoprotein)
- Fcgr4 (Fc receptor, IgG, low affinity IV)
- Cd38 (CD38 antigen)
- Gpr137b (G protein-coupled receptor 137B)
